Organism: Homo sapiens
Source: Harmonizome dataset TargetScan Predicted Conserved microRNA Targets
Set type: microRNA
Association: target gene-microRNA associations predicted using conserved miRNA seed sequences
Measurement: association by computational motif search

Genes (772):
GNPDA1, TMEM132B, QRSL1, NXT1, ZMAT1, MORF4L1, SPRTN, NDUFB6, C5orf63, GDI2, CDC73, DOCK7, CSTF2, IARS2, PFN2, TAF4B, TOMM40L, CCDC12, ZFHX4, FAM114A1, CFAP20, CHN2, USP16, CP, ACTR2,
ARL13B, CMTR2, TK2, STX2, SP4, KCNJ3, HSDL2, HHEX, PPP2R5E, FAM180A, AKR1D1, ARGLU1, HOXD10, MEIOB, ZBTB35, THAP6, PHF21A, FAM177A1, THOC2, FLJ45513, RASGRP3, RBM15, NR2C1, CDK13, LTN1,
SPP1, TM4SF18, MAP3K13, SLAIN1, SLC22A20P, NAV1, LENG9, NPTX1, COX10, CLCN5, PVALB, KLF9, ATP6V1H, CPEB3, AK3, P2RY14, POU3F2, SFR1, PIK3C2A, LHFPL3, TOPORS, LEAP2, PRDM10, RFTN1, PDIK1L,
RHOU, EEF1AKMT2, NOX4, SECISBP2, XRCC5, APLF, GORASP2, ATRNL1, LVRN, SPTSSB, SH2D4B, ADCY2, ZNF623, YTHDF3, PLEKHA5, SLC25A27, PIK3CG, SRPK2, RNF170, TMEM95, SNX7, LHX8, NAB1, DBF4, IMPG2,
PDPN, JAGN1, KLB, DIRAS2, TTLL7, VPS33A, STX6, KIF2A, NKRF, BCL3, SCRN2, TNFRSF11A, NSFL1C, CACTIN, TCF20, ASRGL1, SGMS1, CD36, ATAD2B, TDP2, ANXA11, ARHGEF3, JRKL, HMGCL, TXK,
KALRN, SMARCA1, USP5, FLNB, FNDC5, RPH3AL, MARCHF1, SAMD5, LRRC10, PPP1CC, GPT2, ACSL1, RHO, FBXO47, ADCY1, SLC16A9, LAX1, AK5, SULT1C2, CXorf38, SMARCA5, ERAP1, GABRA4, ZNF182, RYK,
MEIS2, RGS4, PRPS1, CEP170, P2RY1, C2orf68, CD84, MCM10, EDARADD, GIMAP4, MCU, AKIRIN1, SASS6, GPR55, ARFRP1, WDR5, AREL1, STEAP3, TOLLIP, ATRN, TCAF1, KPNA1, SNX5, PTP4A2, LARP1B,
TRIM38, SH3PXD2A, TGFB3, ACER2, STIM2, VPS54, WDCP, ESRRB, PDCL, PXDC1, ABAT, PTGER2, GOLM1, TSFM, OTUD6B, LPAR5, LHX6, IAPP, ATXN7L1, FAR1, ZMYM2, MAK, RGS6, KLK12, SPOCK1,
KCNJ16, RNF44, CPSF2, CDR1, CCDC88C, CHFR, DCANP1, SLCO2B1, SLC25A33, VSNL1, SUSD4, DENND11, ARHGAP31, PIK3R1, TGS1, FXR1, TRMT13, XKR6, THSD7A, NFASC, UBAP2L, TANC2, SLC35A4, AK2, CYTH1,
HTR4, KIF11, MIEF1, TSC22D4, EEIG2, AFF3, SCML4, ANO5, RPAP2, LINC01600, PKHD1, PHF20L1, BCAM, LYSMD3, FKBP5, KCNK10, APC, AP4S1, TLR7, GPANK1, MRAS, IRS1, SLC25A12, NUP58, DNAAF6,
PPP2R3A, CCZ1B, ARSB, NBEA, TNRC6B, HNRNPH2, COX15, SLC30A7, TCHP, STK4, TMEM119, EHF, HS3ST5, SHOX2, UBE2N, AIDA, STARD7, ATP1B4, KRT34, UBQLN4, RAPGEF2, ACVR2B, SLC39A10, SCAMP4, TENM4,
REV3L, RTKN2, TENT5D, CFAP44, EPS15, MB, SOX17, DCAF8, CNBP, KLHDC10, ICMT, RHOF, TRPC5, NAA60, USP8, TMPO, HERPUD2, FBXO46, CUX2, PLCE1, SEMA3A, ORC4, PSMD9, NDST3, TRIM33,
ASAP2, AICDA, SENP2, GSK3B, FGF11, PIGK, SLC1A2, RRP15, CNOT2, PLXND1, TMOD3, CHMP7, LRP2, TOX, SLC12A6, GALNT10, TNKS2, THBD, WIZ, HEYL, ARHGAP21, DYNC2LI1, TXNDC12, HAO1, DCP1A,
ZNF746, ABLIM3, NEDD9, CCND1, FKBP3, MICOS10, DKK3, RBM24, SSPN, MEX3A, MN1, TAB3, PLAAT5, CCL22, ALPK3, MYD88, STX16, TRAPPC2, DGKB, FSCN1, LMNB2, CUL5, FUS, TNFRSF11B, EVI2A,
ANO6, ESCO2, KLF13, CIPC, CUX1, PRKCH, AMMECR1L, PTGFR, PRRT2, TPM4, ARNT, FGF7, GLIS1, FZD9, PPIF, NFATC4, SLC30A4, CSN2, CRYBG1, GSG1, NETO1, CABLES1, ZXDC, NXPE3, LDOC1,
DTX3, ARF3, NINL, IL20RA, ZNF423, CELF1, PSME3, CRKL, KCNC4, MYO5A, SPCS3, TPM3, RAPGEFL1, GRM5, MNX1, MYO10, CDK6, ARHGEF12, ACTN2, TACR1, ABCC1, TMLHE, DHODH, RNF8, ZC3H12C,
DDX52, ZBED4, PPM1L, KPLCE, ELOVL7, SMURF1, SNX24, PALM2AKAP2, SAMD12, YTHDC1, JUNB, PAPSS2, MEIS1, RETN, COL15A1, LZTFL1, UBXN2A, SPSB4, ZC3H18, GGCX, MXRA7, STX3, DHX15, SNX6, COXFA4,
PYGB, RPRD1B, ANGPT2, ZCCHC2, NUP98, KCNC2, BTG1, GOSR1, SLC35D1, TAPT1, THUMPD3, FBXO28, TRIM41, IFT70A, CNOT1, ADAMTS5, VPS4A, NFIA, CLCN4, LOC100506422, NR4A2, PAX3, PAPPA, RASL11B, TMEM94,
RAC2, KCNH1, RYBP, SYS1, DDTL, GLIS3, ACBD7, CABP7, LFNG, ZNF12, SAP30L, STK40, MTMR8, WIPF3, ZNF516, VASN, ZNF507, CCDC62, MBD2, SMIM10, ECE1, CD28, RPGRIP1L, ELAPOR1, TFDP2,
NUFIP2, RBM47, TMEM63B, GPATCH8, STARD8, MON1B, ZNF618, TIMP2, PRRC2C, CACNB4, DCLK2, UNC119B, MAP4K5, NNT, TRAPPC10, ARL3, MAPK3, IL12B, MYL12A, PAFAH2, REEP2, CELSR2, SHANK2, BAGE2, BAGE3,
TSPAN2, ARHGEF37, GXYLT1, KPNB1, DENND4B, SLC2A2, PPP1R10, USP7, PPM1D, LPIN2, PRRG1, NLN, KLHL18, LTBP2, UBE2Q1, PLEKHA8, CAMK2D, ABLIM2, ZBTB33, PMP22, KCNJ14, MXD1, SOX9, TMPRSS13, ZBTB8A,
AKNA, S1PR3, TTC14, AGFG1, CCDC152, NFKBIE, KHNYN, CTNNBIP1, EBF1, SCAMP5, PAPLN, ASIC2, ROCK1, NUAK1, GEM, PDCD4, RHBDD1, MAP4, TULP4, IPO7, MMP25, BACH2, CHURC1, ACVRL1, DPH5,
URM1, ATPAF2, PTCH1, MED26, KCTD11, SLC22A23, CCDC141, RANBP17, CACNA1B, TLN2, RREB1, SYNE3, NAP1L1, CNNM3, TRAF4, BAGE4, ANTXR2, GABRR1, BAGE5, UBTD2, ITGAX, GPR65, CHTF8, RAB6B, MPRIP,
PHF13, OSGIN2, HIPK2, SRGAP3, PARP16, SRGAP2, TBX15, CALU, GNAI3, E2F7, ETS2, ZCCHC24, GSE1, EXOC8, N4BP2, SLC37A2, BCR, ABCG4, SLC4A4, RASL10B, TNPO2, AEBP2, POLR3A, CELF3, CACNB2,
SLC35E4, ELK4, TNRC6C, FZD4, PAG1, CACNG4, RASSF2, CREBZF, FOXJ3, HSPG2, LTK, GIT1, CDR2L, CCDC71L, N4BP3, ITCH, FBXL19, NEGR1, USP37, ZFYVE1, NFYA, BPNT2, RAB22A, MICAL3, NAA15,
CNTD1, STAM, IRF6, BEND4, GJA5, SNAP29, PLD1, PPP3CA, NUCKS1, ABHD2, ADGRD1, RALGPS1, SET, PBX2, ADAM19, CABP1, F11R, ITGB8, RUNX3, ETS1, BCL6B, C11orf87, DSEL, RIMKLA, ZEB2,
PARVA, PODN, DUSP16, FANCC, DNAJC3, TOR1AIP2, ATP6V1C2, C6orf120, BRWD3, PDK1, AGFG2, SARM1, PITPNM3, CBFA2T2, MAP3K20, CCDC25, SNX27, NICN1, KBTBD12, ZNF704, IKZF2, MRTFB, IKZF4, ACSL4, MYRF,
HNRNPA3, CNOT6L, CEP63, RANBP10, CENPO, CNNM1, SLC22A15, ACOX1, XYLT1, RIMS1, KDM1B, RNF169, ZNF24, ETV5, ONECUT2, UHMK1, EXPH5, ARHGAP26, ZKSCAN2, SMAD3, GATC, IRF4, ANKRD28, WNK3, ARHGEF6,
SMOC1, MACC1, SSH2, SLAIN2, DCP2, DRP2, GNL3L, KIAA1549L, ATP9A, RLIM, SEC62, ETNK1, RBM12, MYLK4, TTPAL, TRAF6, LRRC8B, SH3TC2, FOXP4, PDK3, ATP6V0A2, KIF21B, SERINC5, ACVR1B, HAUS2,
E2F3, LSM8, RAB3B, VAPA, KLHL6, USP13, TSHZ2, CEP85L, LRATD1, GATAD2B, NTN1, MCTP2, PHLDA1, FKTN, CCND2, LARP4, KCNN3, YIPF6, GNA13, ATXN7L3, AAK1, RC3H1, FECH, CD59, C1orf21,
RUNX1T1, PLCXD3, VPS53, TSPAN9, INKA2, HEG1, KCMF1, MID1, UGGT1, WASF2, PPARA, KREMEN1, GRIK3, CBX5, RTL10, BCL11B, GPR173, USP31, PTPRB, KPNA6, MTHFR, MINAR1

Set: hsa-miR-3180-5p
Link: http://www.targetscan.org/cgi-bin/targetscan/vert_70/targetscan.cgi?mirg=hsa-miR-3180-5p
